Disease: radioulnar synostosis
Species: Rattus norvegicus
Database: Rat Genome Database disease ontology annotations
Identifier: DOID:9827
Parent terms: is a physical disorder; is a synostosis
Child terms with annotated genes: Radioulnar Synostosis with Amegakaryocytic Thrombocytopenia (3)
Evidence codes: ISO sequence orthology

Genes annotated directly (9):
- Ctnnb1 (catenin beta 1): ISO from ClinVar PMID:25741868
- Flna (filamin A): ISO from ClinVar
- Grin2a (glutamate ionotropic receptor NMDA type subunit 2A): ISO from ClinVar
- Hoxa11 (homeobox A11): ISO PMID:11101832
- Lrp4 (LDL receptor related protein 4): ISO from ClinVar PMID:25741868
- Map2k2 (mitogen activated protein kinase kinase 2): ISO from ClinVar PMID:17366577
- Mecom (MDS1 and EVI1 complex locus): ISO from ClinVar PMID:25741868
- Pqbp1 (polyglutamine binding protein 1): ISO from ClinVar PMID:21267006
- Smad6 (SMAD family member 6): ISO from ClinVar PMID:21681813 | susceptibility, ISO from OMIM

Further genes annotated to more specific terms (1):
Cav1
